Organism: Homo sapiens
Source: Harmonizome dataset Pathway Commons Protein-Protein Interactions
Set type: interacting protein
Association: protein-protein associations from low-throughput or high-throughput protein-protein interaction data
Measurement: association by data aggregation

Genes (83):
RPSA, TP53, SPAG17, MACC1, YWHAE, POLR2B, HNRNPH2, DDX17, CCT5, TRIM28, HSPD1, MATR3, DDX3X, DDX5, TUBB6, TUBB, PRDX4, TIMM50, MAN1B1, SNRPA, SEC31A, SERPINA12, CCT4, DDX39B, HSP90B1,
CYB5R4, DDX4, AIFM1, FUS, RUVBL1, KIF5B, TUBB4B, PCMT1, PRDX2, TFG, DDX3Y, MCM2, SFPQ, PSPC1, PRDX1, TCP1, HSP90AB1, HNRNPUL1, PSMD12, CCT3, SARNP, DNAJA2, POLR2A, ROCK2, FASN,
TUBB2A, TSLIG3B, USP9X, EEF1A1, DNAJA3, HNRNPH1, SEC24C, PSIP1, DNAJA1, HBD, OCIAD2, VCP, MYH9, VPS54, HNRNPF, HSPA4, DNAJB11, TUBA1A, ACLY, AHCY, COPB1, UBC, DARS2, SPATA7, EEF1A1P5,
RUVBL2, HAX1, TUBA1C, GTF2I, HSP90AA1, EEF1A2, UBE2D2, CLPX

Gene set: C10orf90
chromosome 10 open reading frame 90.  (NCBI Entrez Gene Database, 118611)
Link: http://www.ncbi.nlm.nih.gov/gene/118611
